GO term: tetrahydrofolyl-poly(glutamate) polymer binding
Species: Mus musculus
Database: Gene Ontology annotations
Description: Binding to tetrahydrofolyl-poly(glutamate) polymer.
Identifier: GO:1904493
Parent terms: is a small molecule binding
Aspect: molecular function
Evidence codes: IEA electronic annotation; ISO sequence orthology

Genes annotated directly (1):
- Folh1 (folate hydrolase 1): enables, IEA; ISO
